# noscapine CTD 00006427

Organism: Homo sapiens
Source: Enrichr library DSigDB
Set type: genes related to a drug: targets, kinase assay hits, perturbation signatures and literature links
Resource: http://tanlab.ucdenver.edu/DSigDB/DSigDBv1.0/

Genes (17):
- CYP2C9 (cytochrome P450 family 2 subfamily C member 9)
- PARP1 (poly(ADP-ribose) polymerase 1)
- TP53 (tumor protein p53)
- VEGFA (vascular endothelial growth factor A)
- CDKN1A (cyclin dependent kinase inhibitor 1A)
- SENP8 (SUMO peptidase family member, NEDD8 specific)
- HIF1A (hypoxia inducible factor 1 subunit alpha)
- CYP3A4 (cytochrome P450 family 3 subfamily A member 4)
- BIRC5 (baculoviral IAP repeat containing 5)
- CASP3 (caspase 3)
- BAX (BCL2 associated X, apoptosis regulator)
- CYP1A1 (cytochrome P450 family 1 subfamily A member 1)
- SLC22A2 (solute carrier family 22 member 2)
- BCL2 (BCL2 apoptosis regulator)
- CASP9 (caspase 9)
- PTGER2 (prostaglandin E receptor 2)
- CYP2C19 (cytochrome P450 family 2 subfamily C member 19)
